Set: NCI-H28
Species: Homo sapiens
Database: Harmonizome dataset COSMIC Cell Line Gene CNV Profiles
Description: disease: mesothelioma (pleura primary) (Cell Line Ontology, CLO_0008079)
Set type: cell line
Association: gene-cell line associations by copy number variation of gene across cell lines
Measurement: copy number variation by microarray

Low copy number (8):
UBR4, RHD, CTNNB1, PKD1L2, ULK4, OR2T34, OR2T11, OR2T10
